microRNA set: SNRPA1
Species: Homo sapiens
Database: miEAA, NPInter mature

microRNAs (13):
- hsa-miR-125a-3p
- hsa-miR-125b-5p
- hsa-miR-129-5p
- hsa-miR-1298-5p
- hsa-miR-182-3p
- hsa-miR-29a-5p
- hsa-miR-29b-2-5p
- hsa-miR-361-3p
- hsa-miR-370-3p
- hsa-miR-423-5p
- hsa-miR-4319
- hsa-miR-6893-3p
- hsa-miR-9-5p
